Organism: Homo sapiens
Source: miEAA, miRPathDB GO Biological process mature

microRNAs (1):
hsa-miR-145-5p

microRNA set: macromolecule depalmitoylation
